# KLRG1

Organism: Homo sapiens
Source: Harmonizome dataset Pathway Commons Protein-Protein Interactions
Set type: interacting protein
Association: protein-protein associations from low-throughput or high-throughput protein-protein interaction data
Measurement: association by data aggregation

killer cell lectin-like receptor subfamily G, member 1. Natural killer (NK) cells are lymphocytes that can mediate lysis of certain tumor cells and virus-infected cells without previous activation. They can also regulate specific humoral and cell-mediated immunity. The protein encoded by this gene belongs to the killer cell lectin-like receptor (KLR) family, which is a group of transmembrane proteins preferentially expressed in NK cells. Studies in mice suggested that the expression of this gene may be regulated by MHC class I molecules. Alternatively spliced transcript variants have been reported, but their full-length natures have not yet been determined. [provided by RefSeq, Jul 2008] (NCBI Entrez Gene Database, 10219)

Genes (14):
FCER1G LEPROTL1 LCK HCK LYN FGR SRC IGHE MS4A2 SYK YES1 FYN BLK FCER1A

Link: http://www.ncbi.nlm.nih.gov/gene/10219
